histone mRNA stem-loop binding complex (GO:0062073)
Homo sapiens, miEAA, GO Annotations indirect mature

microRNAs (24):
- hsa-miR-1-3p
- hsa-miR-105-5p
- hsa-miR-106a-3p
- hsa-miR-1197
- hsa-miR-129-5p
- hsa-miR-26b-5p
- hsa-miR-3124-3p
- hsa-miR-329-3p
- hsa-miR-362-3p
- hsa-miR-3680-3p
- hsa-miR-370-3p
- hsa-miR-3942-5p
- hsa-miR-450b-5p
- hsa-miR-4643
- hsa-miR-4703-5p
- hsa-miR-4733-5p
- hsa-miR-507
- hsa-miR-548e-5p
- hsa-miR-557
- hsa-miR-6893-3p
- hsa-miR-7-5p
- hsa-miR-7853-5p
- hsa-miR-8064
- hsa-miR-8485
